# Endothelial cell, Embryo

Organism: Mus musculus
Source: CellMarker 2.0
Tissue: Embryo
Condition: normal

Marker genes (21):
- Endoglin: experiment (PMID 16926294)
- kdrl: review (PMID 34928315)
- Cdh5 (cadherin 5): review (PMID 34928315)
- Klhl4 (kelch-like 4): experiment (PMID 30787437)
- VE-cadherin: experiment (PMID 16189264, 16926294, 8555485)
- Egfl7 (EGF-like domain 7): experiment (PMID 24740971, 30787437)
- Kdr (kinase insert domain protein receptor): review (PMID 34928315)
- Flt1 (FMS-like tyrosine kinase 1): reported as Flt-1; experiment (PMID 33420489)
- Fli1 (Fli1 proto-oncogene, ETS transcription factor): reported as Fli-1; experiment (PMID 33420489)
- MECA-32: experiment (PMID 12630947)
- Sox18 (SRY (sex determining region Y)-box 18): single-cell sequencing (PMID 27383781)
- Vwf (Von Willebrand factor): experiment (PMID 30787437)
- Pecam1 (platelet/endothelial cell adhesion molecule 1): experiment (PMID 16571784); review (PMID 34928315)
- Tie1 (tyrosine kinase with immunoglobulin-like and EGF-like domains 1): experiment (PMID 16189264)
- Cd34 (CD34 antigen): experiment (PMID 16926294); review (PMID 34928315)
- Ptprb (protein tyrosine phosphatase receptor type B): experiment (PMID 30787437)
- Kit (Kit proto-oncogene receptor tyrosine kinase): review (PMID 34928315)
- Nos3 (nitric oxide synthase 3, endothelial cell): experiment (PMID 12630947)
- Hbegf (heparin-binding EGF-like growth factor): experiment (PMID 30787437)
- Lyve1 (lymphatic vessel endothelial hyaluronan receptor 1): single-cell sequencing (PMID 27383781)
- Tek (TEK receptor tyrosine kinase): reported as Tie-2; experiment (PMID 16189264, 16926294)

Cell Ontology: CL:0000115
Papers: flk-1, an flt-related receptor tyrosine kinase is an early marker for endothelial cell precursors. Development (Cambridge, England) 1993 (PMID 8223275) | Molecular cloning and expression of murine vascular endothelial-cadherin in early stage development of cardiovascular system. Blood 1996 (PMID 8555485) | Absence of erythrogenesis and vasculogenesis in Plcg1-deficient mice. The Journal of biological chemistry 2001 (PMID 11744703) | Hedgehog is required for murine yolk sac angiogenesis. Development (Cambridge, England) 2002 (PMID 11807029) | Putative intermediate precursor between hematogenic endothelial cells and blood cells in the developing embryo. Development, growth & differentiation 2003 (PMID 12630947) | Male-specific cell migration into the developing gonad is a conserved process involving PDGF signalling. Developmental biology 2005 (PMID 16005453) | Inhibition of hypoxia-inducible factor activity in endothelial cells disrupts embryonic cardiovascular development. Blood 2005 (PMID 16189264) | Differential expression of the intermediate filament protein nestin during renal development and its localization in adult podocytes. Journal of the American Society of Nephrology : JASN 2006 (PMID 16571784)
